Organism: Homo sapiens
Source: miEAA, miRTarBase mature

microRNAs (47):
hsa-let-7b-5p hsa-miR-106a-3p hsa-miR-1197 hsa-miR-1199-5p hsa-miR-1207-5p hsa-miR-1225-3p hsa-miR-1233-3p hsa-miR-128-1-5p hsa-miR-128-2-5p hsa-miR-150-5p hsa-miR-184 hsa-miR-190a-3p hsa-miR-211-3p hsa-miR-2681-5p hsa-miR-3199 hsa-miR-374a-5p hsa-miR-3924 hsa-miR-3937 hsa-miR-4303 hsa-miR-4427 hsa-miR-4462 hsa-miR-4515 hsa-miR-452-5p hsa-miR-4676-3p hsa-miR-4680-3p
hsa-miR-4704-5p hsa-miR-4736 hsa-miR-4762-3p hsa-miR-4763-3p hsa-miR-4789-5p hsa-miR-5004-5p hsa-miR-5007-3p hsa-miR-5011-5p hsa-miR-504-5p hsa-miR-5187-3p hsa-miR-5580-3p hsa-miR-656-3p hsa-miR-6749-3p hsa-miR-6751-3p hsa-miR-6784-5p hsa-miR-6868-5p hsa-miR-7150 hsa-miR-744-5p hsa-miR-769-3p hsa-miR-8052 hsa-miR-892c-3p hsa-miR-943

microRNA set: RAI1
